Organism: Homo sapiens
Source: GTRD 20.06 (part 1 of 2)
Method: at least one ChIP-seq meta-cluster of the factor in the promoter, -1000 to +100 bp from the transcription start site

Bound genes (4556):
COX10-DT ENSG00000140650 CDK7 BMF ENSG00000267120 SNAPIN G6PC3 CRY2 JOSD2 NSRP1 PICK1 AHCYL2 IER5 GTPBP3 CDCA4 FKBP1A ATP1A1 MTHFSD TNRC18 ENSG00000159239 SUN1 AC098934.4 PINX1 RPL29 TBCCD1
TIMM44 SMIM13 ADAM10 UFSP2 NDUFB6 MRPL33 CRIPT NEDD4L ATF6 MTRFR TGOLN2 KCTD15 ECE2 YBX3 TIMM17B GIHCG H3C10 IREB2 RNF125 B3GAT3 SPRY4 CALM3 TOR2A PTCD3 MRPL10
FHIP1B AHI1 MRPL39 CEP128 CAP1 GPKOW ACD ZC3HC1 PGAP4 NDUFV1 ENSG00000167774 ATG4A CDC37L1-DT NDUFA13 SEC23A MORN3 RBM26-AS1 AFG3L1P ST13 TIGD4 IQUB TTC13 DHFR NAA38 MRPS18C
WDR35 ZBTB4 L3MBTL2 PWP1 POLH ZNF143 GPSM3 RABGGTB MIR4727 PARP6 GLUL MDP1 ACAA2 GINS3 GMPR2 OAS1 MON1A PSMF1 TP53 UBLCP1 ENSG00000224758 CRB3 ZNF326 DERA IFTAP
UBQLN1 CWF19L1 CDKN2B GATM C8orf44 WDR46 RABGEF1 ARHGEF37 S100P ENSG00000262302 FLCN ADGRE5 SYNCRIP ALG3 EXOSC9 CSDE1 FUBP1 NOP10 SAP18 DYRK3 S100A16 PRKACA SOS1 ABCA15P ACTR2
AC073508.3 ENSG00000267321 CCDC61 SNIP1 MAFA FAM32A RPL11 ENSG00000277602 HINT3 POLR2F DPH5 PEMT PPP1R16A UTP11 NAPRT WDR77 MED1 PSMD8 CCDC40 JUND ENSG00000266929 EBNA1BP2 POLR1A CNOT1 ABCF2
PPAN RPL36 MZF1 NACA4P LNCATV RECQL TTC12-DT INTS8 TJAP1 TMEM198B ZNF557 HMGCL ARPC4 ENSG00000271099 PMS2P4 SIRT2 ANKRD13A ZNF408 RNF157-AS1 TADA2B MRPL53 PRPF4 CRADD RBMXL1 DNAAF3
TTC19 CCHCR1 BBX ABHD12 DCUN1D4 UBQLN4 ZNF142 CDC20 STYK1 MTMR9 TOMM22 ENSG00000235790 PLS1 DDX50 CASC3 NRAV USP20 MPLKIP ORMDL2 UBOX5 THAP10 PTPN12 TSNAX-DISC1 MORN2 UBR1
EMC7 AC007881.3 OXA1L-DT SIKE1 NRL TPR LRRC57 ZNF791 PIMREG THEM6 NRAS RIOK1 TARS2 DESI2 KPNA6 AL449266.1 ZNF490 ARHGAP32 ENSG00000271220 HOXB-AS3 ANO6 MZT2B PLEKHA1 ENSG00000255966 CHCHD7
TM4SF4 RMI1 NEK10 ENSG00000275674 ME2 LOC122526780 UROS COMMD8 GET3 GAK ZNF8-ERVK3-1 DDX6 ZNF12 KBTBD6 GPATCH8 RHOF ATP6V1D G3BP2 LRRC41 LOC124904613 ZFC3H1 POC1B-GALNT4 SNAPC1 RRBP1 CDHR2
YWHAE ENSG00000187534 KCNC3 SYS1-DBNDD2 ENSG00000279809 MIR548AW GCNT3 AC242426.3 ZNF165 TPBG ENSG00000259687 NOL9 H2AZ2-DT CFAP107 PPP2CA S100A14 NRN1 SATB2 APTR ENSG00000258704 DHRS3 EFCAB14 DYNC2H1 TUBB4B ENSG00000224647
PTPRO OSBP EBLN3P WDCP VWA3B SNHG32 DPCD GNA12 ISOC2 MTRF1 ADCY3 UCHL3 GAU1 PISD ENSG00000256206 ENSG00000227492 VTRNA1-2 SNX3 DYNC2LI1 ZC3H13 ZYX MRPL22 SEC22B MUL1 NVL
TAF6 VCP RMP24 LRP4-AS1 RSPH14 WAPL-DT TMEM41A LMNA C20orf96 PLEKHG3 AKAP10 KCNK1 ARRDC4 RPL22L1 FAM216A TSTD1 H4C3 ZWINT CCND2 CHPF2 AKR1D1 MAPRE3 TMEM53 SETD5 TRAIP
CCDC124 WASHC5 LINC01089 AC068205.2 C11orf52 ANAPC7 EDEM2 TNIP1 ORMDL3 CDKN2A MPPE1 ENSG00000259498 USP42 NTHL1 GTPBP2 HIF1A CHUK CFL1 CLDN7 ULBP1 ARL14EP BICDL1 ERICH6 DCAF6 VAPA
DYNC2I1 LZIC UBP1 NAT10 DNAJA4 RPL23AP79 DDX46 DNAJB5-DT NSMCE2 UFD1 SEC11A ZNF581 CAMTA1 NWD1 SPAG16 ENSG00000273269 OBI1 CEP350 AHSA1 CCDC171 DLST TSGA10 AP000431.2 RALBP1 MTOR
GCC1 RN7SKP175 ID1 AC133552.5 AC093904.1 OTUD5 NUP214 GON7 LRGUK NHLRC1 TRMT44 PGBD4 ZFP2 EHMT2 PPIB RHOBTB2 ENSG00000260328 PAPOLA ENSG00000279852 STX6 UBE2B SEC62 BTNL12P SQSTM1 SERPINB6
ADPRS ABRAXAS2 BDP1 ENSG00000271853 GLCCI1 ALKBH8 GTF3A RMDN3 SYS1 MRPL43 PES1 ZNF546 DNAH7 EFHD1 BBOF1 PSENEN RBM39 AFG2B AL034428.1 ENSG00000271040 INO80B-WBP1 PMPCA GLUD1P3 PIGF ARID2
JKAMP ATP5PF GLMP HNRNPK HSD17B2 NDUFA2 TTF1 ENSG00000267314 AL357078.1 TBL3 GNAL CIPC ATF3 NOP14 CHURC1-FNTB METTL18 GRN KCTD20 TOR4A ACTR3 ENSG00000239969 GPN3 ARMH1 SLC12A6 AL139099.1
SAP30L FAM222A NDUFAF5 CLPB TULP3 ENSG00000280607 ENSG00000225138 SH2D6 TMEM105 MRPS18A TENT5A EXO1 BUB3 ARMC10 IFT52 UBFD1 RBL1 ENSG00000269069 SEM1 CSTF3-DT BLOC1S2 MRPL2 KIAA1191 ZNF709 PCK1
RRS1-DT LIPT1 SRP54 ENSG00000268173 ZNF232 GPNMB EIF5B MIR5696 AC002470.1 EIF4G2 DDX19A-DT SPTY2D1 PXT1 DNAJC19 ATP5MF CDC20-DT RARS1 ATG4C WBP1 AC010327.5 CUL2 GATAD2B ENSG00000224616 RPL23AP77 PRDX2
GLMN NPAS3 RAB5B TMTC2 POLRMT RHPN1-AS1 SUCLA2-AS1 EEF1E1 ZNF219 TBX3 MAPK10 SREBF2 RUFY1 AC105137.2 AL008635.1 ZCCHC9 CASP8 FNBP4 RNF139 RANBP10 DNAJC17 ID2-AS1 IFRD2 GTPBP1 SLF1
CHMP4C ESYT2 TFAM RNF26 C17orf67 COX16 ENSG00000278773 ZNF862 RNU7-1 SF3A1 STK25 SELENOOLP SHC1 RPAP2 STIP1 TTBK1 USO1 PCGF1 ENSG00000229143 ENSG00000197912 RSRC2 GYS1 CDC14B DNAAF19 FAM227A
ENSG00000224897 EPOR RN7SL521P SLC52A3 BSDC1 TBL1XR1 RNY1 NXT1 LIG1 COL4A2-AS1 PARK7 SLC30A6 RUNDC1 EFCAB6-DT RPS8 FAAP24 NDUFAF2 CIC RRM1 APOL2 ENSG00000279962 TANC1 SLC25A46 AC135050.5 SNAP25-AS1
ZNF426-DT RFX1 KATNBL1 CHCHD4 RIC8A NDUFAB1 CREB3 BST2 SMAD3 HELQ DUSP3 ZCWPW1 FNTB ENSG00000259349 HNMT ZNF281 ZNF341-AS1 PHB2 ZBTB11 NEK2-DT ELF1 NDUFA8 UQCC6 LINC01409 PMEL
MARCHF8 MGRN1 SFT2D1 PC CALM1 GSPT1 POLD3 ATF1 TCTN1 XRN1 NUFIP2 TPX2 ENSG00000280331 C1D SHQ1 SERTAD3 DPYSL2 CYB561A3 NDUFS5 PIF1 CFAP36 GTF3C3 PRR3 MAP1A PON2
RNF25 SKAP2 AVL9 NR2F1 NDRG1 CCDC142 ENSG00000244649 EIF2AK3 DNAI1 DGKA TUBG2 MZT2A DNAI7 LDB1 AC125494.1 FBXO24 AC005332.1 MYOF OSCP1 GSTM4 TSC1 PET100 NCLN ENSG00000255508 CDIPTOSP
KIF23-AS1 BCL6 STN1 NDFIP2-AS1 RAB30-DT DNAAF5 HNRNPL ZSWIM8 TMED7-TICAM2 DUSP6 MAB21L3 FHIT KNL1 ENSG00000219993 PWWP2A C21orf91 MRPL19 TOM1L2 ANKRD16 B3GALT4 UQCC1 TARDBP WTAP MCOLN1 AGL
TBCEL TNPO2 SENP2 ZNF211 SDCBP2 TMED10 TSPAN12 DDX39B-AS1 RRAGC-DT ENSG00000197182 ENSG00000272192 ENSG00000230337 SCFD1 TMEM169 METTL15 RFC3 TEX10 CAST GALNT8 LINC02709 SNX24 GOSR1 CEP164 ENSG00000256407 ENSG00000271849
EMC1-AS1 ARMH4 ENSG00000279306 C1orf105 SLC22A5 LINC03014 NXT2 ENSG00000280426 ZMYM6 MRNIP CWC25 KPNA3 TMEM138 ZNF444 CCDC90B RANBP2 ENSG00000282827 PTPN1 NUF2 TMCC1 VPS13C ATP8A1 WFDC3 METTL13 DDX11-AS1
ENTPD5 LARP1B PTDSS2 ENSG00000225760 ENSG00000258999 ENSG00000235084 HSPBP1 RBL2 SUPT6H ACAT2 MIR22HG CNPY4 ENSG00000267653 PIGK FBXL18 ANKRD31 RBM25 PSEN1 SNRPB PPT2-EGFL8 RABEPK IK AK2 FAM187A BMERB1
LINC01970 RTRAF TYW1 S100A6 NOSIP ENSG00000223635 ENSG00000277599 MRPL3 HIKESHI RAET1L DNAJB5 EFCAB11 NUDT1 TRMT10C IQCC UHRF2 TMEM238 UBIAD1 FAM13A TRDMT1 LRRC47 AC114956.3 ENSG00000238287 COPG1 SVIL-AS1
CFAP418 PTRH2 SNHG21 AC090844.2 RAB4A RBM42 ANKMY2 CFAP68 GTF2IRD1P1 PSTK AKAP3 SYVN1 TXNDC15 SP100 MLH1 EEF1B2 PDSS2 RIOK2 TMEM268 SCP2 RPL28 HMOX1 AC027763.2 COL6A4P1 FBXL13
AC087388.1 SPATA33 PTEN RFC5 TPRXL SF3B5 UBE2D2 ENSA IMMT CCT8 ANKHD1 SUPV3L1 COPB1 BRD8 ZNF8 CENPU PEX16 TTC4 ACAA1 MAT2B AC112220.2 LYRM2 MIR3913-1 FBXO22 CYFIP1
ENSG00000223797 GRHL2 MAT2A TRIAP1 TUBE1 GHET1 FOXRED2 SNX33 SAMTOR SUPT16H FEM1A TM4SF19-AS1 PSMD10 AL049780.2 FCHO2 PPP3CA-DT IRF2BP1 NDUFAF8 SKA3 GSTP1 ATAD2B TXNL1 ZNF774 CHCHD1 FAM161B
GOLGA3 CFAP210 PTGES3L DDX41 CBY1 RNF123 NCOA7 ENSG00000255507 DNAAF6 LOC124902769 IFT74-AS1 MEPCE MPC2 WDR93 CALR3 TXNL4A NGRN TTC41P CYB5R5 CHURC1 MIR5091 ENSG00000203804 ST3GAL2 ENSG00000120709 AL358790.1
ZRANB3 SH3RF2 ZNF691-DT SPINK6 ZNF397 TACO1 KPNB1-DT Y_RNA MIR5087 GADD45B LOC124900339 ABCC10 ENSG00000229766 SMTN SMIM12 MINCR CHMP4B AJUBA TTLL12 ATP5MK AF111167.1 RABAC1 NOLC1 TMEM209 RBAK-RBAKDN
GSS BCL2L12 LINC02851 NCAPD2 STAG3L4 ESYT1 ZDHHC16 NDOR1 ZNF226 VAMP7 ARV1 NSUN3 ZNF747-DT SACK1E RPP14 RPL14 AC142472.1 NDUFS3 LINC01843 AP005264.1 ZNF619 C18orf32 ZNF669 SRGAP3 TSPAN8
ATP6V1A CSTF2T YY1AP1 TMEM91 GMDS RNU2-17P RBM3 PARL ZNF414 TRIM68 ENSG00000237436 EFTUD2 NAGK NFYC HRAS SND1 LINC00471 NEURL4 RASSF6 LGR4 SLC12A9-AS1 DDOST PSAP CFAP95-DT ENSG00000269145
ENSG00000253669 SCYL3 ENSG00000181222 FAM76A C22orf23 ID2 TRIM52 FLJ30679 ATP6V0D1 AGBL5 GLA PPID ENSG00000249262 CORO7 CLDN4 AL160291.1 PROSER3 CACYBP XPOT ZSCAN21 MDH2 ZC3H3 NUDT6 ZFP36 NDUFS1
IRF1 KLHDC10 USP8 RPTOR ZFYVE1 SLC39A7 ECT2 PRKCI SELENOF PIN1 RPL13 THOC1 DGCR8 RPL10A MIR933 PRPF39-DT VPS33A RPL7P7 AP1M2 AC009118.2 UBE2O GLUD1P2 CYP2R1 DNAJA4-DT AC127002.2
DYNLRB2 RNF11 BIRC5 ENO4 ELAC2 TOR3A MIR320A RALA ANKEF1 CFAP119 RGMB-AS1 TECPR1 PDE7A PCNX4-DT ENSG00000228737 AC016738.1 PRPSAP2 RDM1P5 REG4 LINC02288 HIPK1-AS1 RNVU1-21 RPL32P3 PAK4 ELP1
PPWD1 CFAP184 HYKK ZNF282 ZNF79 ENSG00000228242 WDR35-DT BECN1 FAM204A LINC01623 FIRRM AC110769.2 CDK8 CAPN10 CDC5L ITPRIP WDR5B TOMM70 TENT2 MRM2 LMTK2 IFT70B NUTF2 DLGAP1-AS6 ROCK2
GK5 STX8 AC004908.2 ENSG00000213160 ENSG00000229862 CAAP1 ATP5IF1 LOC100288637 WHAMM ZNF225 SARS2 ZNF502 COQ8B ENSG00000111780 STARD4 EIF3D ADAMTSL5 REV3L PEAK1 CALCOCO1 VAMP1 RPL24 SDE2 PRIM1 B9D2
EEF1G ZNF599 PLK3 AC093512.1 NFATC4 FKBPL CPVL ERCC5 PHAX MYO15B TOB2 MRPS7 YWHAQ ALKBH2 C12orf60 RPL22 LOC124904634 ELL3 STAT1 MRPS14 MAP2K3 LINC02454 MGAT4B MEF2A PPBPP2
TINAGL1 RFWD3 PRUNE1 RNF111 PIGC ENSG00000258924 DFFA CFAP69 PRKG2-AS1 WDR87 TMEM238L HACE1 DYRK1A TRIM2 MRPL46 ENSG00000260233 CUL4A DHX8 ENSG00000259316 XRCC4 ENSG00000242797 SLC25A19 CGGBP1 RNF20 HELLS
USP16 ENSG00000265818 LOC105370532 KAT6A RNF19A CIMIP6 RBM14 ENSG00000196096 ARL5B NCK1-DT SETD3 RPA2 SIDT2 CHAC1 RTTN LSM5 CDC37L1 RPS28 KDM5A LRP6 ZFYVE28 KBTBD8 RFT1 SEC11C ZNF212
FGF7 SNHG1 LCMT1-AS1 SPG21 MBD4 AFG2A CCDC86 NSMCE1 MRPL57 LIN54 PSMG1 TENT5C-DT BBS1 GOLM2 LINC02733 NDUFA11 AC023794.6 GPT2 ENSG00000260493 ZNF830 MICALL1 CLSTN1 KAT7 COPS7B ENSG00000229167
NOL8 SIRT3 ENSG00000272721 ENSG00000223745 PRRC2A AC011481.1 TPT1 SPATA7 C1orf21 ENSG00000272888 NCAPD3 DLD CTNND1 NOAZFP RN7SKP134 AARS2 THYN1 DYNC2I2 CREB3L2 MAF1 RPL31 LCORL VPS13B ASCC1 TXNIP
IFT140 STX18-AS1 AP001160.3 NDUFV1-DT RBM26 COG7 USP5 SF1 ENSG00000273345 C19orf33 TFIP11 EVA1A-AS MALSU1 COX6A1 DELE1 CHRAC1 LINC01133 PLAC8 CREB5 LOC105274304 ZNF56P CATSPERD TNKS2 PPP6R2 DCAF7
MAP3K12 SUB1 ZNF324B SUCLG1 AD000671.3 ZC3H15 SESN1 STK11IP CDK13 LINC00112 ATP13A4 APBB3 GRK5 PSMB4 DAPK3 BCS1L ERCC4 RHBDD2 ARPC1A RRS1 XTBD1 CNPPD1 NASP CSPP1 TMEM205
TM9SF4 AL356441.1 SMARCE1 PPM1B MIR4708 GNG12-AS1 FBXW7 YOD1 ATG12 RPS14 HDAC9 GALNS ZPR1 SPRED2 PIERCE2 MIR4999 FAM110A RSBN1L AGPAT5 VKORC1 YBEY ENSG00000251445 PEX11G MRNIP-DT EHD4
AC078883.2 SETX GLOD4 NAGA ERBB3 DAP3 PTPN4 AGK EPAS1 NAV1 ANKRD12 UBE3B PIK3R2 DNAI4 BZW2 ETV1 GLYCTK GPRC5A TMED8 INO80B ENSG00000264920 NDUFAF7 SEMA3C LOC107986277 UBE2V1
LAMP1 RNU1-134P MAVS CD46 TKFC INTS6 SOCS5 NMRAL1 RAG1 COMMD1 LOC105373496 EGF CCSER1 ENSG00000229473 MAN1B1 ALKBH7 GLRX5 ATAD2 ENSG00000228481 ENSG00000236643 AADACP1 TRIM41 RRAGB DSE BORCS5
TSNAX-DT ENSG00000236021 CDKAL1 MIR762HG MDGA1 TTLL9 TOMM6 GOLPH3L SEMA3B RNF41 RSL24D1 C12orf57 PCLAF ABHD2 FRK PTGR2 ZBBX UVRAG AC015795.1 BOLA1 PIP5K1A WDR6 DARS1-AS1 VRK1 CRBN
CHCHD5 LINC00479 ENSG00000215067 PITX2 LENG8-AS1 SIAH1 NUP62CL ZSCAN20 SNHG4 NRSN2-AS1 RPS27P26 TDG ENSG00000228327 CENPN MIR6790 CCDC59 KIF1B ABCC5-AS1 CLSPN SCAMP4 MARK2 TMEM237 ENSG00000273179 ORC2 ALDH18A1
RNU4-86P LRR1 ATP5MF-PTCD1 EEF1A1 DNAJC10 CPB2-AS1 ALG10 CZIB-DT CYB5D1 EXOSC3 TMEM248 VWA8 ENSG00000257800 ZNF827 CDK10 PBX1 RPF2 CHLSN LIN52 TOP2A EMG1 ENSG00000246250 AC005786.2 PPP3CA PGS1
CDCA8 NAGLU MAPKBP1 ENSG00000244300 WAPL ENSG00000228293 PSMD9 PNPO OGDH ALDH1A2 MED31 SFPQ PIK3C3 CFAP70 RAMAC SLC1A5 DSTN RPS21-DT PPT2 NSUN2 STX3 IRF3 GAS2 ZNF346 ENSG00000197099
SNAPC3 ENSG00000267737 ATAD5 ENSG00000248121 METTL3 PPA2 USP40 ARL15 DNAJC7 MAFK PRR5L UBN2 ARHGEF38 GRK6 BIRC3 RIOK3 RBM33 RMRP RITA1 AP2M1 SOCS4 ENSG00000270024 TMEM267 RPS26 TSEN2
TBC1D32 FDXACB1 AL627171.1 USP35 RNVU1-19 ACTR10 RRAS ATAD3A CASP9 ZNF497 ENSG00000225302 ESRP2 NME9 MIPEP AC009309.1 SLC38A9 SLC12A9 PPP1R21 PRCC RFC2 LOC124901355 SARNP WDR54 ESPL1 RSU1
RHEBL1 ATF7 SPC25 ENSG00000255234 MAN1B1-DT SRFBP1 ZNRF1 ENSG00000247735 ASTE1 ISCA1 CEP89 UBAP1 ESS2 PALB2 MTRF1L PIH1D1 BRF2 MRPS11 ANKRD11 SLC30A5 RPS4XP16 DPY30 UBXN2B SP2 COMMD4
CDK12 KBTBD7 PSMC3 CSNK1G1 ZNF213 EPCAM AL161937.1 ASXL1 TBC1D10B SLC7A8 ENSG00000264545 WWOX ZNF48 RBM27 GLRX2 ENSG00000233170 SSTR5-AS1 NUDT2 OSTC RHOB PHF13 GNB2 GPALPP1 GZF1 NUP133
E2F8 LZTS2 CFAP43 TMF1 UQCRH FKBP14 KAT8 LRRC28 ATP9B SRD5A1 MEF2C TUT1 BCO1 LSM6 ENSG00000144455 AC074032.1 DCK DHODH RBIS HRH1 SLC28A2-AS1 HEPH NDUFB1 AF129075.2 IL15
MAP2K1 TRAPPC2L KIF23 IFT54 ZGPAT CLCN3 LOC124900306 RNF40 LRRC31 AC092112.1 SLC25A48 RPF1 PHGDH KNSTRN PSME3 MUC1 RAD54B MFAP1 SUPT5H SRP19 PARP9 ENSG00000258653 ACTL6A AC005921.2 MNS1
NFE2L2 RNF213-AS1 RBM23 PTPRF EIF2B5 AL449423.1 RNU5B-1 ZNF451 APBB2 CARF MAP3K14 LETM1 SSR3 RBM19 PAF1 HSCB SUCLA2 AC134772.1 H2BC9 LMBRD1 SLC9C1 CREBZF C12orf43 SPCS1 ENSG00000228507
RPS11 SHOC2 HOMER2 IQCE TTC27 SLCO2B1 DHPS SAAL1 POMT2 BRCA1 HOXB8 HEXB PSMD4 AATF MTMR14 ZEB1-AS1 PIGT TAF11 ENSG00000253217 ENSG00000231170 YTHDC1 KLK10 SGF29 ERP29 AC067930.1
LACTB SLC2A8 CDC25C NACAD LOC124900193 AL023806.1 RAB30 FAM185A TXNDC12 RASA1 MOSPD3 ANKZF1 HMBOX1 AP001437.1 TNPO1 ZNRD2 RPSA RPRD1B AC026191.1 AC083843.2 GTF3C2 CLP1 ALG6 UFSP1 HSPB6
NAA40 SLC11A2 TMX4 ENSG00000232098 NUDCD1 ENDOV SOX12 SETD1B MIX23 NOA1 CORO1B KDM4B MEAK7 ENSG00000144785 IFT27 SRCAP LRCH4 PET117 IP6K1 ENSG00000252139 XRCC1 PUS3 RNF39 AC011773.1 NR2F2
RAI14 PAM UBL5 ENSG00000258457 SERTAD2 KDM1A ZNF19 TUFT1 HBP1 INO80 SMIM31 ADISSP COG3 TSNAXIP1 CALM2 ETV6 CASD1 RNF141 PIGL AC093503.1 PPP2R5B XPO5 CAGE1 RER1 COMMD9
STK38 AP000936.1 CDH17 MIEF2 COX7C TAP1 ENSG00000200084 MYO10 BET1 FOSB CABIN1 VPS72 LINC00543 TSSC4 C5orf34 MACROD1 SUGCT TBL2 MBD1 CCT2 ARIH1 MYBPC1 HMGCS1 CNOT2 RLIG1
HDLBP MIR548AU ABCB8 ERLIN1 LOH12CR2 RETSAT CYP1B1-AS1 ARL6IP1 IRAK1BP1 DUSP16 UBE3A MTMR12 AC009403.2 SNX4 M6PR ZBTB35 MICA AL354919.2 KIF3A NAIF1 DDX23 ITPR1 SEMA3A AC026726.1 CEP162
ASAH2B ENSG00000259132 NOL6 DUSP10 MEN1 MOV10 MSL2 CEP290 STPG1 MTLN FKTN AAR2 TUBGCP5 PNRC2 DLL1 ZNF654 SNORD96A HEXA HIRA PCYOX1L BIN1 FNTA RETREG2 RPN1 BORCS7
NFIX TMPRSS4 COPS3 CTU1 TRIM36 ZNF514 ERC1 ENSG00000204060 SEC31A KYAT3 SAMD4B FBXW11 AC009097.4 GPR19 TADA3 SMARCAL1 UBXN11 ATP5PO ENSG00000264772 ENSG00000270177 ZNF770 STRIP1 CCDC87 RAB3D ZBED3
IFT38 DTWD1 HNF4A IDH3B LRPPRC POLR2H CCDC186 ZNF487 CLHC1 MORN4 WBP2 TCEANC2 CLASP1 SLC4A1AP SPINK5 MRPS21 GUCD1 LCOR CLCN7 CDK20 ABHD4 ENSG00000277782 AKR1A1 DRC9 H2BC12
BRAP TMEM87A HEMK2 IDH1 AC004771.4 ENSG00000249898 NEK2 AL691482.3 CCT6A FH DOCK4 NEDD4 RFC1 AC008686.1 NGDN LRSAM1 OIP5 AC103702.1 STK40 ABCC3 GTF2H4 GAPDH STING1 SORBS3 COQ5
AC092675.1 KCNG3 HGH1 MLKL ZFAND1 CAMSAP1 FXR1 CDK5RAP1 C15orf62 ENSG00000176933 METTL17 PDE6D MS4A8 ZNF561 AC010976.1 METTL2A NUTM1 ENSG00000139323 H2AZ2 TEPSIN SLC30A10 CHD1 FASTKD5 DNASE2 U2AF1L4
LMAN2L RPS15 ATAD1 IER3 ENSG00000280987 MIR194-2HG ENSG00000270269 AP3S1 RPL18A MED18 CASC2 Metazoa_SRP ACP6 C1orf116 ZMAT3 LOC124903956 GGA3 CLCC1 TROAP AC027644.3 PCAT7 BABAM2 FAM117A HOXC6 CEBPZ
ZNF749 RALB ZKSCAN2 ANKRD13C ENSG00000280440 PIP5K1B SETMAR LNPEP DNAH6 GPR35 SPATA4 COA6 RPS3 RAB28 LOC101929609 DZANK1 EMP1 ALDH4A1 AP4M1 CTSA SNHG7 DMWD NSA2 ITPA RTCA
C1orf159 ENSG00000247844 ENSG00000247324 ENSG00000188223 NOC4L DNAL4 PIKFYVE RB1CC1 PDK2 ZNF407 AL117332.1 SYMPK ENSG00000261002 RPL37A PRPF19 SDHD GOLGA2 MRPL17 NRDC NLK THUMPD3 TRAPPC14 ADAMTS7P4 TDRKH MIR4519
RSPRY1 ZW10 STK10 PEX12 MYL6B-AS1 ZSWIM9 ACBD5 AIRIM EPN1 MRPL54 ELF3 ATP5MC3 COG2 ENSG00000276609 SRA1 NCOA4 PLBD1 TMEM11-DT CTNNBIP1 ENSG00000225969 OSGEPL1 TXNDC17 NID2 SPAG7 AGK-DT
CFAP57 GATC ENSG00000250299 SRSF4 STYXL1 UTRN AC016027.1 EMC4 AF129408.1 ARHGAP5 AL109811.4 SDCBP2-AS1 LSM8 SNAP23 UPP1 POLE3 SNX1 PHB1 AC020891.1 ENSG00000270316 ENSG00000250522 AMZ2P1 SHB TERF2 SLC44A2
INVS UBA5 NIPAL3 MCTS1 AL121790.2 ENSG00000258539 LRRC61 HEATR1 RBM27-POU4F3 TIPIN TMEM192 NUDT9 RBM28 LINC02352 ZSWIM3 ALG1 ESCO2 CBR4 PFKFB2 PSMB7 KBTBD6-DT RACK1 WDFY2 VPS13B-DT PCM1
SNORD55 HNRNPC TBC1D8B BCCIP ENSG00000249345 SULT1C2 SNORD42B AURKAIP1 DSCC1 TNK1 TRMT61B SMG8 LETM2 ABITRAM ZNF317 LINC00881 NUP160 SCAF4 FIG4 POLR2B SIPA1L1 PDCL XPC SMPD3 MRPS33
MGAT1 COPS8 ENSG00000260537 HSD11B2 TRUB1 NFKBIZ UNC13D PPCDC GPAM LINC00240 AL121944.1 GAR1-DT DNAAF4-CCPG1 PRPF18 FSTL4 ENSG00000258529 NDUFA10 UBXN6 MAP2K5 PPP1R7 ENSG00000237301 LTB4R2 ASAH1 SS18 SAP30
DNAJC13 ZNF92 FBXL12 CYP4F12 ANAPC2 DMAC2 ENSG00000279901 SDF2 DHFR2 BAG4 CACTIN ABCC5 ENSG00000280046 FAM91A1 NDFIP2 MSL3P1 KRT18 FOXN3 TRIP4 ENSG00000270136 FLAD1 TAF1A BX284668.6 PLPBP GADD45GIP1
DHRS1 ENSG00000283590 MAP3K11 HOXA3 EXOSC10 FOXA3 ACYP1 WDR19 AC114956.1 MNAT1 WDR11-DT BCAS3 SNCAIP-AS3 MRTO4 CCDC28A AC020922.4 ENSG00000259522 PRIM2 LOC100289230 ING1 ENSG00000282836 CTNNA1-AS1 TSPAN13 CCDC107 CDKN1A
MIS18A ZNF584 EME2 ACOX3 CENPE FBH1 PLAA FBXL9P PRSS3 EEF1AKMT2 MERTK URB1 SBNO1 DIS3L2 FERRY3 EEA1 PDSS1 MED15 ETFBKMT LRP10 RNVU1-2 RBM41 TMEM186 ERAP1 ZNF526
ENSG00000198106 EPSTI1 HSD11B1L SNHG10 PHF1 CKAP5 GATAD2A GTF2H1 URM1 SNHG17 CTSC RPL8 PPP4R3B-DT SPRYD4 SNRPD3 PSMB6 ENSG00000224157 ODR4 MVB12A SGMS1 CAPNS1 RPS20 AL356019.1 CSNK1E KIAA1143
POLR3GL ENSG00000276418 SLX4IP YAP1 RAB29 TTC5 ACTR6 TCTN2 TMEM59 EFL1 CCPG1 AL365356.4 WRNIP1 TSR1 PLA2G4E-AS1 SERPINB5 ZFAND2A ENSG00000273015 NBEAL1 GOLT1B TSEN15 RNASEH2C NOD1 SPICE1 DLL4
TMA7 RNF43 ENSG00000275294 ATAT1 GLT8D1 POLR1HASP NPM3 FERMT1 AL035420.3 RNF149 SLC33A1 COG8 ILF3 CFTR DOHH PTGES3L-AARSD1 ERCC8 IPO13 CNOT11 ADO ENSG00000272752 KDM1B TWNK MLLT3 TMEM128
RAB11B WDR74 EIF2B1 SPAST KRT7-AS PSMB9 TMEM184C WDR55 HERC3 RPS6 ZNF398 TNKS2-DT FASTKD1 LRRC58 MAPK8IP3 SETD6 TEDC1 B3GNT3 POLR1H SNRNP27 HOXA10 CNBP MAPRE2 CDC45 TMEM150B
H2AX ARPC4-TTLL3 ENSG00000267740 ING5 LONP1 LOC124904917 CUEDC2 UBE2T MAPK6 LINC02889 ENSG00000243766 TSLIG1 ENSG00000267059 AL136301.1 PHLDA2 ENSG00000262879 RHOC PRR14L LARS2 MON2 ZSWIM7 DDX60L ATP7B COPS8-DT CWC27
MARCHF6 VCPIP1 ZNF620 TMEM175 TTI1 MIR3936HG RN7SK TRIM16 P4HB ENSG00000214900 MRPS25 SC5D CYREN ATF2 TRIP12 BTRC ZFYVE26 SEPTIN2 ZDHHC4 ACCS LCA5L MCRS1 EHD1 EFCAB7 KIF2A

Factor: ETV7 (ETS variant transcription factor 7)
